AGAP5 (Homo sapiens): relations recorded in curated interaction databases

AGAP5 interacts with HSPB1 (IntAct/BioGRID) [PMID 25277244]; NEK4 (IntAct/BioGRID) [PMID 25798074]; PRKD2 (BioGRID) [PMID 30652415].